Organism: Gallus gallus
Source: Gene Ontology annotations
Aspect: biological process
Evidence codes: IEA electronic annotation

Genes annotated directly (1):
- ALDH1A3 (aldehyde dehydrogenase 1 family member A3): involved in, IEA

Further genes annotated to more specific terms (12):
HIPK2, KDM2B, PHACTR4, PROX1, SHH, SIX3, SOX11, STRA6, TBX2, TH, TWIST1, WNT2B

GO term: embryonic camera-type eye development
The process occurring during the embryonic phase whose specific outcome is the progression of the eye over time, from its formation to the mature structure.
Identifier: GO:0031076
Synonyms: embryonic eye development
Parent terms: is a camera-type eye development; is a embryonic organ development
Child terms with annotated genes: embryonic camera-type eye morphogenesis (12)
